Organism: Homo sapiens
Source: Harmonizome dataset Pathway Commons Protein-Protein Interactions
Set type: interacting protein
Association: protein-protein associations from low-throughput or high-throughput protein-protein interaction data
Measurement: association by data aggregation

Genes (8):
- APP (amyloid beta precursor protein)
- HNF4A (hepatocyte nuclear factor 4 alpha)
- SGTB (small glutamine rich tetratricopeptide repeat co-chaperone beta)
- CTBP1 (C-terminal binding protein 1)
- UBQLN4 (ubiquilin 4)
- ATXN1 (ataxin 1)
- UBC (ubiquitin C)
- CTBP2 (C-terminal binding protein 2)

Gene list: RAI2
retinoic acid induced 2. Retinoic acid plays a critical role in development, cellular growth, and differentiation. The specific function of this retinoic acid-induced gene has not yet been determined but it may play a role in development. The chromosomal location of this gene designates it to be a candidate for diseases such as Nance-Horan syndrome, sensorineural deafness, non-specific X-linked mental retardation, oral-facial-digital syndrome, and Fried syndrome. Alternate splicing results in multiple transcript variants. [provided by RefSeq, Feb 2010] (NCBI Entrez Gene Database, 10742)
Link: http://www.ncbi.nlm.nih.gov/gene/10742
